Organism: Homo sapiens
Source: ChEA3 tissue library, lung
Content: genes co-expressed with the factor in samples of this tissue

Co-expressed genes (300):
KIZ ART4 THTPA FIMP1 ACCS RP11-467I20.3 DNAJC8P1 CAMK2A RP5-1099D15.1 P4HA3 RAB6D SNTG1 TEKT3 RASGRF2 FBXL12 RPL31P11 RPSAP26 ZNF579 SMIM10L2B ADAM3A AC073135.8 CICP6 MYL3 RP11-182J1.14 GFOD3P
HOXA7 HAND2 GUSBP2 ZC3H15 ADH1A CSPG4P5 AGAP13P CCL27 SPINK7 SMIM10 NIPA2P1 BCRP1 BMS1P3 AC073464.7 RP11-690I21.3 FXYD6-FXYD2 TDH FOXS1 OR5BA1P RP11-508N22.9 GRIFIN AL450992.6 CLDN34 OR8T1P CYP4A26P
MED28P8 DEFB109B RP13-210D15.4 OR6U2P RP11-84A14.6 AC131097.4 RP11-481L19.3 RP11-741G21.1 TRIM26BP AC055876.1 RP11-131M6.1 GTPBP8 RP11-402G3.5 GPAA1P1 RP11-254G11.1 RP11-672F9.1 NUP210P3 GS1-124K5.8 XX-FW81066F1.2 RP11-686G8.1 GPR146 CTC-312O10.2 CSPG4P13 OR5BK1P GPR79P
OR10AB1P LGALS9DP RP13-228J13.10 RP11-481L19.2 OR52V1P PCMTD1 RP11-266K4.1 PLGLA BMS1P21 AC007272.3 OR7E101P HCG22 RP11-727A23.8 OR2A42 PTP4A1P6 FAM151A OR5BT1P FAM74A3 OR5E1P YTHDF3 KRT18P60 REG3G FAM25BP RP11-848G14.2 RP11-586K12.13
ZNF512 OR52H2P ACSM5P1 RP1-172H20.4 RP3-511B24.5 RP11-303G3.6 AC009120.3 CTD-2285G11.1 RP11-613H2.1 MRPL35P3 RHOXF1P1 GOLGA8M RP5-937E21.8 AP000281.1 RP11-15B24.3 AC004381.8 RP11-403I13.9 AC005779.2 COX7BP2 RP11-644F5.15 RP11-346J10.2 TSSK2 IFITM4P RP11-403I13.4 SIGLEC22P
AC010642.2 C14orf180 FAM238A RP13-210D15.9 BMS1P7 OR6E1P RP11-123K3.4 LINC02881 ENPP7P5 RP11-106M3.2 ANKRD62P1 FAM25A RP11-506K19.1 PFN1P4 MYH7 RNF186 PGBD4P3 ETDB PDZK1P1 RP11-505K9.4 ENPP7P7 WASHC2FP RP11-752G15.4 BP-2171C21.2 OOSP1
AC213203.1 AC018804.6 RP11-113C12.4 RP11-477J21.2 RP11-382B18.5 LY6L RP13-644M16.4 C5orf67 OR2A1 RP11-1281K21.2 KRT8P47 RP11-403P17.5 AC023908.1 AC007283.4 AC018735.1 AC093063.2 CTC-250P20.2 RP11-141C7.2 CCDC196 AC027682.1 RP11-166N6.3 RP11-100G15.12 RPL23AP34 AQP2 UGT2B10
PPP1R2P4 SPATA20P1 CHCHD2P6 PFN1P8 RP11-343C2.7 PPP1R9B RP11-192N10.2 RP11-274B21.13 CYP2G1P OR56B4 RP11-551L14.8 PCBP2 ACKR5 RP11-157L3.6 RP11-368M16.7 RP11-322N21.2 RP5-1173I20.1 RP11-795F19.5 RP11-702H23.2 CDRT15 RP11-645C24.4 RP11-23J9.7 RP11-302I18.1 RP11-369J21.13 RP11-1305N21.3
RBBP4P2 HSD3BP5 RP11-605P22.1 RP11-231C14.6 RSU1P3 AC090774.2 RNF2P1 RP11-23J9.6 ENPP7P4 TUBA3E RP11-301M17.1 PLGLB2 RP11-343C2.9 CTD-2649C14.1 AC243587.1 HMGN2P5 FAM86FP PFN1P6 MBL3P RP11-986G18.3 RP11-404P21.9 NCAPGP2 PDE4DIPP4 KRTAP5-2 UBE2Q2P16
UBE2Q2P11 RP11-402G3.3 RP4-665N4.4 PCBP2P1 TSSK1B GKN3P DPPA2P4 DEFB109A ALX3 CH17-478G19.2 DPYS AC114737.3 RP11-440I14.4 FAM221B INHCAP PFN1P3 LMO7DN LAP3 KIAA0040 PABPC5 RP11-1280N14.3 CYP4F25P IMPA1P1 IGHE RP11-250H24.2
REP15 C2orf76 CLEC19A RP11-576N17.3 BAALC ADAM21 CH17-385C13.2 CTD-2313N18.7 ULK4P2 VENTXP6 RP11-346M5.1 HMGN2P28 AP005242.1 RP11-248C1.3 SNX18P26 PGAM2 CELF6 TRIOBP AC000095.12 CTC-543D15.1 RPS21P4 AC005041.11 MRPS6P2 HMGN2P15 DEFB109D
ULK4P3 RP11-340E6.1 AAMDC CLCP1 CTD-2574D22.6 ZNF705A RPL23AP51 HMGN2P38 RP4-614O4.11 SMURF2P1 AC007389.1 CSNK2A1 RP11-392E22.5 AL365273.1 BTNL10P TRGV1 RPSAP41 OR2C3 SAPCD1 RP11-184J23.2 RP11-322E11.6 GCSHP3 ENDOU INS-IGF2 CDRT15P1

Transcription factor: HOXA4 (homeobox A4)
